microRNA set: digestive tract development (GO:0048565)
Species: Mus musculus
Database: miEAA, GO Annotations indirect mature

microRNAs (50):
mmu-miR-669m-5p, mmu-miR-466h-5p, mmu-miR-466j, mmu-miR-3473a, mmu-let-7e-5p, mmu-miR-222-3p, mmu-miR-185-5p, mmu-miR-31-5p, mmu-miR-340-5p, mmu-miR-494-3p, mmu-miR-324-5p, mmu-miR-693-3p, mmu-miR-335-5p, mmu-miR-29a-3p, mmu-miR-1943-5p, mmu-miR-466l-5p, mmu-miR-692, mmu-miR-758-3p, mmu-miR-369-3p, mmu-miR-221-3p, mmu-miR-136-5p, mmu-miR-326-3p, mmu-miR-1a-3p, mmu-miR-466i-5p, mmu-miR-466n-5p,
mmu-miR-124-5p, mmu-miR-882, mmu-miR-125b-5p, mmu-miR-466k, mmu-miR-301b-3p, mmu-miR-466q, mmu-miR-181a-5p, mmu-miR-126a-5p, mmu-miR-149-5p, mmu-miR-5126, mmu-miR-374b-5p, mmu-miR-466d-5p, mmu-miR-20a-5p, mmu-miR-34b-5p, mmu-miR-466m-5p, mmu-miR-193b-3p, mmu-miR-124-3p, mmu-miR-582-5p, mmu-miR-29b-3p, mmu-miR-223-3p, mmu-miR-338-3p, mmu-miR-362-5p, mmu-miR-17-5p, mmu-miR-541-5p, mmu-miR-297a-5p
